Kinase: MAPKAPK5 (MAPK activated protein kinase 5)
Species: Homo sapiens
Database: KEA3, STRING library
Content: functional partners from STRING

Associated proteins (369):
TLR4, MBP, APOBEC2, PHC1, CDC42EP5, TRAF6, EFNB1, RPL31, EPHB4, MOS, CREB1, A3GALT2, PIK3CB, PRKACB, USP14, UBE2J2, DAB1, HACL2, PIK3CG, TNFSF15, SLC7A1, TTN, AXIN2, SRPK2, LEF1,
BTK, YARS2, CDK3, STK40, ZNF92, PKN2, CD40, EGFR, MAP3K13, TAB1, MADD, P2RY4, TEN1-CDK3, MAPK6, EPHB2, EMC7, PUM1, HSP90AA1, GUCA2A, KALRN, BORCS7, NRROS, LYN, STK26, MAP2K4,
MSR1, CDK5, MAPK4, MAP3K12, HNRNPA0, JAK1, TSLIG3C, MMP1, MUSK, PPP2R5C, TSC2, HRAS, TOMM20, TFB2M, REC8, GRB2, PLEKHA7, RAD21, FYN, DAXX, FLT1, TRAFD1, CDKN2A, MBTPS1, DUSP8,
CLCN6, PLA2G4A, FBF1, CDK9, MAPK1, ATP7A, HCK, OSBPL11, CCT3, MAPK10, MYH11, OR3A3, PIK3CD, HNRNPA1, DLL3, DNAJA3, UBE2I, PRKACA, EIF4E, FARSB, KDR, MAPK8, RPS6KA4, DCUN1D1, RILPL2,
SEPTIN7, TERT, MAPK12, MKKS, ROCK2, TP53, RIPK2, PRELID3A, SLC38A8, ULK3, GALNT4, RIPK4, APOBEC3H, MELK, MAPKAPK2, RPTOR, FASLG, TAS2R39, PIK3AP1, CLEC12A, PRL, G3BP2, TGM6, SGK1, WNT5A,
DNAJB1, CDK2, DYRK1B, MARK3, MPDZ, EPO, EPOR, STK3, BLK, GSK3A, YWHAE, NEK2, MAP2K7, COX10, MAP2K1, MAP2K6, MAPK11, RPS6KB1, ITPKB, SOAT2, PIM3, PUM2, ROR2, SRC, TSLIG3B,
SGK2, CDC42, LVRN, CDK18, DDX6, MAP3K8, SGK3, JUN, ZFP36, EEF2K, DCUN1D4, CDC25C, GYS1, DYRK3, SDAD1, KIAA0319, DHX40, MAPK9, FOXO1, CDC42EP2, FOXO3, CTBS, RHEB, RAD21L1, UBLCP1,
DSG3, TIAM1, CTNNB1, SNF8, SRRT, ACBD4, NELFCD, SHC4, CDC25B, TSC1, SH2B3, HSPB1, MYCBP2, ERI3, LARGE1, KL, RHOF, HROB, SLC35A3, PARK7, PPP2R5D, HSPH1, NLK, PIK3CA, ADCK2,
ALDH2, G3BP1, EIF2D, DDIT3, CUX2, CDK6, EIF4EBP1, XPO1, LCK, TNF, A1BG-AS1, IMMP2L, PRKACG, ERC1, DSG4, REEP1, MYOZ3, HECTD4, ATF2, MTOR, ISCU, AKT2, MAPK14, CDC42EP3, NTRK3,
NTRK2, OR9Q1, STK4, RCHY1, MAP3K1, PTAFR, PATJ, GLT6D1, CDRT15P3, PAK4, PRIMA1, NEK6, CDK16, MAP3K7, PDIK1L, SLC35A2, SUV39H1, FGFR1, PTK7, HSPB8, PDPK1, CACNG4, CEBPA, MAPK15, NTRK1,
MDM2, POLR1A, FADD, IWS1, HSPB2, CAPRIN1, PPIP5K2, UNG, RPS6KA5, MAPK3, MKNK1, PPM1A, HTT, PIM2, DYRK2, PLEKHM3, RHOJ, PHKA2, PAK5, HSPA4, GUCA2B, MAP3K11, NAA25, CD80, HHIPL1,
CDK4, DDX3X, PPIP5K1, PTBP1, PHETA1, P2RY2, EXOC2, OR1E2, SLK, PHC2, SDHC, CSK, ZYX, SMN1, ZNF106, MAPK7, TTI2, RASGRP4, RAG2, DOCK4, MAP3K10, TDP2, SOD1, ATXN2, IGF2BP1,
PKMYT1, NOS1, TIAM2, SRPK1, RPL6, CYCS, CCT2, NHERF4, IL1B, PPRC1, SEPTIN8, ABO, TSLIG3A, CDK17, UTP6, DHX16, IRAK4, TLR2, OSBPL10, PI3, CDK15, MAP2K3, HYPK, DYRK1A, SHC3,
RHOD, RPS6KA1, AKT3, CD86, AKT1, MAP2K2, TRIP12, TFG, ROR1, FAM219B, ARHGAP4, YES1, MAX, LGALS4, RHEBL1, PRKAA2, SHC1, NEK7, TMEM161A, NEURL4, CASP8, MAPKAP1, ACAD10, FOXM1, BRSK2,
AXIN1, GAPDH, IL10, BUD31, APOE, KAT5, TRIP11, ELAVL1, RASGRP1, MAPK13, MYC, PTBP3, SHC2, GRAP2, TMEM116, NF1, HSPB3, GBGT1, INTS2
